TMEM26
Homo sapiens, miEAA, NPInter mature

microRNAs (5):
hsa-miR-151a-3p hsa-miR-4294 hsa-miR-4330 hsa-miR-513c-5p hsa-miR-514b-3p
